Organism: Homo sapiens
Source: DSigDB
Evidence: text mining of abstracts

Genes named with it (11):
- ATP8A2 (ATPase phospholipid transporting 8A2): PMID 20872762, 21855427, 24102298, 23428368, 22515166, 24206932
- CBL (Cbl proto-oncogene): PMID 22613053, 23265844, 23531105, 23346099, 20558990, 24288751
- CPT1A (carnitine palmitoyltransferase 1A): PMID 20505667, 20505667, 23326270, 22841441, 21483766
- FGF21 (fibroblast growth factor 21): PMID 21215149, 21215149, 22166524, 22166524, 20424589, 20424589
- HSD11B1 (hydroxysteroid 11-beta dehydrogenase 1): PMID 24288751, 22674772, 20828695, 24913720, 23057687
- IL6 (interleukin 6): PMID 20631892, 24964308, 21223512, 23325275, 21119093
- INS (insulin): PMID 23632658, 20404010, 23254592, 20180775, 23188390, 20699090
- PNPLA3 (patatin like domain 3, 1-acylglycerol-3-phosphate O-acyltransferase): PMID 21484566, 21411093, 20180775, 21549692, 24746832, 23700465
- PPARA (peroxisome proliferator activated receptor alpha): PMID 20546257, 23603800, 23603800, 20424589, 20631892, 20208394
- PPARG (peroxisome proliferator activated receptor gamma): PMID 23346099, 20546257, 21855427, 21734263, 22269613, 20430009
- SERPINB2 (serpin family B member 2): PMID 20400680, 20400680, 21857087, 20854792, 20854792, 21757225

Compound: bezafibrate
